# ATP binding

Organism: Saccharomyces cerevisiae S288C
Source: Gene Ontology annotations
Aspect: molecular function
Evidence codes: EXP inferred from experiment; IBA biological aspect of ancestor; IDA direct assay; IEA electronic annotation; IMP mutant phenotype; IPI physical interaction; ISS sequence or structural similarity; NAS non-traceable author statement; RCA reviewed computational analysis

Binding to ATP, adenosine 5'-triphosphate, a universally important coenzyme and enzyme regulator.

Genes annotated directly (34):
- HSP104 (chaperone ATPase HSP104): enables, IMP PMID:11867765; IEA
- MCM7 (DNA replication licensing factor MCM7): enables, IDA PMID:12480933; IEA
- MCX1 (Mcx1p): enables, IDA (part of positive regulation of protein-pyridoxal-5-phosphate linkage) PMID:25957689; IEA; IBA
- MSH6 (mismatch repair ATPase MSH6): enables, IDA PMID:9545323; IEA
- PGK1 (phosphoglycerate kinase): enables, IBA
- ARP3 (actin-related protein 3): enables, IDA PMID:15657399; IMP PMID:15657399; IEA
- PMS1 (ATP-binding mismatch repair protein): enables, IMP PMID:10938116; IEA
- ADK1 (adenylate kinase ADK1): enables, IDA PMID:7635152; IDA PMID:7670369; IDA PMID:8594191; IEA
- DYN1 (dynein heavy chain): enables, IDA PMID:25941405; IEA
- SSA2 (Hsp70 family chaperone SSA2): enables, IDA PMID:10893257; IEA
- HOP1 (Hop1p): enables, IDA PMID:39727188
- ORC1 (origin recognition complex subunit 1): enables, IDA PMID:17825064; IMP PMID:9038340; IEA
- VPS4 (AAA family ATPase VPS4): enables, IDA PMID:9606181; IMP PMID:9606181; IEA
- SMC2 (condensin subunit SMC2): enables, IDA PMID:9727028; IEA
- CDC123 (cell proliferation protein CDC123): enables, IDA PMID:37507029; ISS PMID:26211610
- VIP1 (inositol polyphosphate kinase VIP1): enables, ISS
- TDA10 (putative ATP-dependent kinase): enables, IDA PMID:14997573
- PAP1 (polynucleotide adenylyltransferase PAP1): enables, IDA PMID:17850751
- ARP2 (actin-related protein 2): enables, IDA PMID:15657399; IMP PMID:15657399; IEA
- VPS33 (tethering complex ATP-binding subunit VPS33): enables, IDA PMID:9624182; IMP PMID:9624182
- MLH1 (mismatch repair ATPase MLH1): enables, IMP PMID:10938116; IEA
- ERG12 (mevalonate kinase): enables, IEA; ISS
- PIM1 (ATP-dependent Lon protease PIM1): enables, IEA; RCA PMID:9620272
- SSE1 (adenyl-nucleotide exchange factor SSE1): enables, IDA PMID:15028727; IMP PMID:15028727; IDA PMID:17154545; IEA
- MSH2 (mismatch repair ATPase MSH2): enables, IDA PMID:9545323; IEA
- YTA12 (m-AAA protease subunit YTA12): enables, IDA PMID:19748354; IEA
- CDC6 (AAA family ATPase CDC6): enables, IMP PMID:10075735; IDA PMID:8083240
- LHS1 (Hsp70 family chaperone LHS1): enables, IDA PMID:19759005; IMP PMID:19759005; IEA
- ORC5 (origin recognition complex subunit 5): enables, IMP PMID:9038340
- GSH2 (glutathione synthase): enables, IDA PMID:12467574; IEA
- SRY1 (threo-3-hydroxy-L-aspartate ammonia-lyase SRY1): enables, IBA
- DMC1 (recombinase DMC1): enables, IEA; ISS
- ARP4 (Arp4p): enables, IDA PMID:16088870
- ACT1 (actin): enables, IDA PMID:12732734

Genes annotated directly: enables, IEA (440):
SGV1, PRK1, DRS1, SKI2, CAB1, YJL225C, SLH1, LSC2, MET7, BIO4, YRF1-8, PRP16, KIP1, TPK1, DBP3, SSZ1, CCT2, CAF16, IKS1, MCM5, KAR3, SSN3, ULS1, MSY1, CTK1,
DIA4, YBL111C, MES1, BUB1, IRC3, ADE2, PRP28, YTA6, PTK1, YRF1-5, DAK2, ELM1, CKA1, FPK1, MCM3, PSK2, PHO85, SMK1, YRF1-3, KIN3, CCT3, CBK1, NAM2, FRS2, SAP1,
SMC3, SMC1, YCF1, PYC1, CEG1, HRQ1, CCC2, STE6, NRK1, YDR341C, MRK1, YPR204W, FRK1, GRS2, CAK1, PRP22, YKR104W, STH1, YEL077C, SAM2, VMA1, MGS1, SSQ1, CHK1, MSH1,
SLT2, CDC28, VPS15, APA1, DBP9, YRF1-2, MDL2, DBP8, FBP26, TPK3, YHR020W, PDR18, VMA2, YNL040W, KRE33, RAD57, DBF20, FUS3, PDR15, MYO5, GLN4, MCM2, SSA1, SAM1, ATP2,
GIN4, BUD32, PSK1, PKH3, FAL1, MKK2, PCH2, MKK1, NFT1, DAK1, FAB1, MYO1, KSS1, KDX1, SNQ2, IPL1, SKS1, KIN2, PAN3, MCM6, OLA1, SWR1, RRP3, YTA7, SCY1,
YLL067C, STE11, MSH5, YPK1, RAD5, CDC15, HSP78, ADE3, HSP10, ECM16, ARO1, MLH3, RPT4, CDC60, TRL1, CDC48, YAK1, DAS2, YLF2, CRS1, GAL3, KIP3, RFC1, SAT4, SNF2,
BCK1, MET14, PKH2, BRR2, DBP10, THI80, VAS1, MYO4, YOR1, CMK1, YHR033W, SUV3, PRP43, TOP2, NPR1, TIF1, REA1, FMP48, CLP1, PMR1, NBP35, ADP1, HAL5, YME1, ARK1,
WRS1, BPT1, SPF1, ENV7, TDA1, IRC5, YRF1-1, RPT3, MSS116, SKM1, SCH9, PRR1, MSH4, PBY1, AKL1, CHD1, MSW1, STE7, RAD3, SPB4, DPS1, DUN1, HCS1, KIN28, PMC1,
MOT1, IRC20, DED81, FUN30, RAD26, SNF1, RCK1, PMA2, YHL050C, YCK1, YGK3, FRS1, KCC4, PRP5, RIX7, URA6, HRK1, MSD1, DNF1, GUS1, YML133C, YLR419W, DBP7, YDR061W, YRF1-6,
ALA1, MSK1, IRE1, CCT8, RIM11, PKC1, THI6, MRH4, HAS1, SMC4, KIN1, DRS2, HFA1, MSF1, MSE1, HTS1, KKQ8, RMA1, CPA2, PBS2, MCK1, PTK2, GCN2, GUA1, SKY1,
SSE2, ECM10, ILS1, RIO2, CTF18, PRR2, MSH3, CMK2, CFD1, MPH1, MDJ1, ISW2, GLK1, PRO1, CHL1, RRM3, ATG1, YFL066C, SSK2, RFC4, KAR2, KIN82, YDJ1, KSP1, VHS1,
ENA5, SUB2, RFC2, PDR10, IPK1, RTK1, HRR25, PYC2, ISM1, SSA3, YIL177C, PKH1, TPK2, YCK2, PFK2, RVB2, DED1, CIN8, AFG2, HSL1, HFM1, DBP5, YCK3, PFK26, PFK27,
HMI1, MTR4, HXK2, VMR1, SAK1, FOL3, YPK2, PFK1, DBF2, RAD16, CCT5, RAD53, RPT1, GET3, CCT7, URA2, RAD51, TOS3, ATM1, CDC5, PIF1, CKA2, RIO1, MSP1, CDC7,
YBT1, YPK9, AUS1, SEC18, KNS1, MYO3, TIF2, ERG8, APA2, TYS1, CDC9, GRS1, PRP2, MPS1, HOG1, NNK1, YLR345W, SGS1, SWE1, MOD5, MEK1, YRF1-7, DHH1, SSA4, RPT6,
MLH2, ISR1, SSC1, RBK1, ENA2, THR1, DHR2, YPL150W, YHR218W, RVB1, MYO2, MCM4, PMA1, AFG1, PCK1, SRS2, CDC8, YPK3, KIP2, NGK1, IME2, QNS1, RAD54, MSR1, MIS1,
HSP60, PDR11, SLM5, RDH54, DNF2, KIN4, DNF3, SPO11, RFC3, DBP2, RPT5, RIM15, BMS1, URK1, YLL066C, YOL075C, SSB1, SSB2, MAK5, DBP6, PDR12, YRF1-4, THS1, SMY1, ENA1,
SPS1, SSL2, CAB5, CCT6, SES1, DUR12, GAL1, AIM10, EMI2, RPT2, ARG1, ROK1, NAM7, ISW1, BCS1, ADE57, KIC1, MST1, INO80, ACC1, PEX6, AFG3, NEO1, RAD55, PEX1,
SSK22, ADK2, DBP1, MSM1, HCA4, CLA4, HXK1, TCP1, CCT4, RCK2, STE20, PDR5, KRS1, MDL1, PCA1

Genes annotated directly: enables, IEA; IBA (15):
ARB1 ATP1 DNL4 FAP7 GCN20 HEF3 HSC82 HSP82 NEW1 PXA1 PXA2 RLI1 RNR1 RNR3 YEF3

Complexes and other annotated entities (78):
- Nuclear origin recognition complex: enables, NAS PMID:27148210
- RAT1-RAI1 RNA polymerase II termination complex: enables, IDA PMID:25722373
- CUE1-UBC7 ubiquitin-conjugating enzyme complex: enables, IDA PMID:23665230
- DNA mismatch repair MutSalpha complex: enables, IDA PMID:16214425
- Ire1 serine/threonine-protein kinase/endoribonuclease complex: enables, IDA PMID:8663458
- TIM23 mitochondrial inner membrane pre-sequence translocase complex, motor variant: enables, NAS PMID:16107694
- Cleavage and polyadenylation specificity factor complex: enables, IDA PMID:29074584
- Snf1 protein kinase complex variant GAL83: enables, EXP PMID:23184934
- Phenylalanyl-tRNA synthetase complex: enables, IDA PMID:1924298
- CURI complex variant 2: enables, IDA PMID:17452446
- Eukaryotic translation initiation factor 4F complex, variant TIF4632: enables, NAS PMID:18606994
- TORC1 serine/threonine-protein kinase complex, TOR1 variant: enables, NAS PMID:26582391
- CBK1-MOB2 kinase complex: enables, IDA PMID:25966461
- Adenylyl cyclase complex: enables, IDA PMID:9032232
- DNA replication factor C complex, RFC1 variant: enables, IPI PMID:10799539
- NRD1 snoRNA termination complex: enables, NAS PMID:25650800
- MLH1-MLH3 endonuclease complex: enables, NAS PMID:23316435
- RQT ribosome-associated quality control trigger complex: enables, NAS PMID:28757607
- Myosin class V complex, MYO2 variant: enables, NAS PMID:11381095
- LAS1 RNA processome complex: enables, NAS PMID:28652339
- Eukaryotic translation initiation factor 4F complex, variant TIF4631: enables, NAS PMID:18606994
- CURI complex variant 3: enables, IDA PMID:17452446
- Myosin class I complex, MYO3 variant: enables, NAS PMID:16824951
- BUR1-BUR2 kinase complex: enables, IDA PMID:10982824
- Carbamoyl-phosphate synthase arginine-specific: enables, IDA PMID:206535
- Methionyl glutamyl tRNA synthetase complex: enables, NAS PMID:11069915
- ATG1/ULK1 protein kinase complex: enables, NAS PMID:18287526
- DNF3-CRF1 P4-ATPase complex: enables, NAS PMID:28057802
- TORC2 complex: enables, NAS PMID:26582391
- CMG helicase complex: enables, IDA PMID:25313033
- DNF2-LEM3 P4-ATPase complex: enables, NAS PMID:16452632
- ISW1a chromatin remodeling complex: enables, IDA PMID:12482963
- Swr1 chromatin remodelling complex: enables, NAS PMID:24034246
- Mitochondrial succinyl-CoA synthetase complex: enables, NAS PMID:9874242
- ISW1b chromatin remodeling complex: enables, IDA PMID:12482963
- DBF4-dependent CDC7 kinase complex: enables, IDA PMID:17018296
- Myosin class I complex, MYO5 variant: enables, NAS PMID:16824951
- ISW2 chromatin remodeling complex: enables, NAS PMID:17491017
- Peroxisomal ABC transporter complex PXA1-PXA2: enables, NAS PMID:8670886
- Casein kinase II complex, CKA2 variant: enables, IDA PMID:16265593
- GET complex: enables, IDA PMID:21866104
- CDC48-NPL4-VMS1 AAA ATPase complex: enables, NAS PMID:21070972
- CMG-Pol epsilon complex: enables, IDA PMID:25313033
- CDC48-NPL4-UFD1 AAA ATPase complex: enables, IPI PMID:31249135
- DNA replication factor C complex, RAD24 variant: enables, IDA PMID:12604797
- Nuclear condensin complex: enables, NAS PMID:25557547
- RAD6-RAD18 ubiquitin ligase complex: enables, IPI PMID:9287349
- DRS2-CDC50 P4-ATPase complex: enables, NAS PMID:19411703
- CFD1-NBP35 Fe-S cluster assembly complex: enables, IDA PMID:26195633
- General transcription factor complex TFIIK: enables, IDA PMID:11839796
- Myosin class II complex: enables, NAS PMID:15210731
- CURI complex variant 1: enables, IDA PMID:17452446
- Snf1 protein kinase complex variant SIP2: enables, EXP PMID:22019086
- MOT1-TBP transcription regulation complex: enables, IDA PMID:9234740
- Ribonucleoside-diphosphate reductase variant 1: enables, IDA PMID:10716984
- CDC48-SHP1 AAA ATPase complex: enables, NAS PMID:31249134
- Ku70:Ku80 complex: enables, NAS PMID:29290466
- MutLalpha endonuclease complex: enables, IDA PMID:26170454
- SKI complex: enables, IDA PMID:23953113
- PAS complex: enables, NAS PMID:24323921
- Myosin class V complex, MYO4 variant: enables, NAS PMID:11381095
- Phosphatidylinositol 3-kinase complex II: enables, IDA PMID:26450213
- Casein kinase II complex, CKA1 variant: enables, IDA PMID:16265593
- i-AAA complex: enables, NAS PMID:18843051
- DNF1-LEM3 P4-ATPase complex: enables, IDA PMID:19411703
- Cytoplasmic dynein complex: enables, NAS PMID:22426545
- ISW2 chromatin remodeling complex variant 2: enables, NAS PMID:17491017
- TORC1 serine/threonine-protein kinase complex, TOR2 variant: enables, NAS PMID:26582391
- m-AAA protease complex: enables, IDA PMID:8681382
- FUN30 complex: enables, IDA PMID:20075079
- KEOPS tRNA N6-adenosine threonylcarbamoyltransferase complex: enables, NAS PMID:25735745
- UBA3-ULA1 E1 enzyme: enables, IDA PMID:9545234
- Actin-related protein 2/3 complex: enables, NAS PMID:16990851
- Nonsense-mediated decay complex: enables, NAS PMID:9032286
- Casein kinase II complex, CKA1-CKA2 variant: enables, IDA PMID:16265593
- Monopolin complex: enables, NAS PMID:16990132
- INO80 chromatin remodeling complex: enables, IDA PMID:24034245
- VPS4 complex: enables, IMP PMID:19278657

Identifier: GO:0005524
Synonyms: Mg-ATP binding; MgATP binding
Parent terms: is a adenyl ribonucleotide binding; is a purine ribonucleoside triphosphate binding; is a anion binding
